orotic aciduria 1 pathway
Rattus norvegicus, Rat Genome Database Pathway Ontology annotations

The most common form of the orotic acid inborn error metabolic disease pathway is due to deficiency in the uridine monophosphate (UMP) synthase enzyme.

Identifier: PW:0001605
Synonyms: orotic aciduria 1 disease pathway
Parent terms: is a orotic aciduria pathway
Evidence codes: ISO sequence orthology

Genes annotated directly: ISO from SMPDB (24):
- Ak3 (adenylate kinase 3)
- Cad (carbamoyl-phosphate synthetase 2, aspartate transcarbamylase, and dihydroorotase)
- Cant1 (calcium activated nucleotidase 1)
- Cda (cytidine deaminase)
- Cmpk2 (cytidine/uridine monophosphate kinase 2)
- Ctps1 (CTP synthase 1)
- Dctd (dCMP deaminase)
- Dhodh (dihydroorotate dehydrogenase)
- Dpyd (dihydropyrimidine dehydrogenase)
- Dpys (dihydropyrimidinase)
- Dut (deoxyuridine triphosphatase)
- Gda (guanine deaminase)
- Itpa (inosine triphosphatase)
- Nme6 (NME/NM23 nucleoside diphosphate kinase 6)
- Nt5c2 (5'-nucleotidase, cytosolic II)
- Rrm2 (ribonucleotide reductase regulatory subunit M2)
- Rrm2b (ribonucleotide reductase regulatory TP53 inducible subunit M2B)
- Tk1 (thymidine kinase 1)
- Tymp (thymidine phosphorylase)
- Tyms (thymidylate synthetase)
- Uckl1 (uridine-cytidine kinase 1-like 1)
- Umps (uridine monophosphate synthetase)
- Upb1 (beta-ureidopropionase 1)
- Upp2 (uridine phosphorylase 2)
